# central nervous system neuron differentiation

Organism: Homo sapiens
Source: Harmonizome dataset GO Biological Process Annotations 2015
Set type: biological process

The process in which a relatively unspecialized cell acquires specialized features of a neuron whose cell body resides in the central nervous system. (Gene Ontology, GO_0021953)

Genes (84):
ERBB4, ATP7A, CHD5, NR2E1, MTPN, ABT1, GDF7, LHX3, SALL1, FAIM2, LDB1, PHOX2A, GDPD5, POU3F4, LEF1, DYNC2H1, LHX5, PAX7, ISL2, IFT172, HOXA1, ULK1, GBX1, SMO, WNT7A,
ISL1, EOMES, AGTPBP1, NKX2-1, POU4F1, ZNF335, TBX20, PHOX2B, DRAXIN, CBLN1, DICER1, LMO4, MDGA2, CEND1, TAL1, HPRT1, TCTN1, SOX4, SOX5, ASCL1, GSX1, NFIX, KNDC1, TULP3, MDGA1,
ATP2B2, WNT3A, SHH, WNT1, GSX2, CLN8, PHLDA1, EMX1, ID4, CACNA1A, SPOCK1, RORA, PAX3, BCL11B, HERC1, SHANK3, SOX2, ZC4H2, PSEN1, ATXN2, OLIG2, GRID2, UNCX, LBX1, PAFAH1B1,
UNC5D, LHX1, PROX1, NKX2-2, PTCH1, LMX1A, OTP, GIGYF2, GATA2

Link: http://amigo.geneontology.org/amigo/term/GO:0021953
